Organism: Danio rerio
Source: ZFIN single-gene phenotypes, by affected structure or process
Aspect: biological process

Genes whose perturbation gives this phenotype (38):
- notch1b (notch receptor 1b): (disrupted) y1Tg + MO2-notch1b ZDB-PUB-070210-29
- ephb4a (eph receptor B4a): (disrupted) WT + MO1-ephb4a ZDB-PUB-091023-30
- krit1 (KRIT1 ankyrin repeat containing): (decreased process quality) s843Tg + MO1-krit1 ZDB-PUB-140706-14
- angpt1 (angiopoietin 1): (disrupted) y1Tg + MO3-angpt1 ZDB-PUB-140710-15
- si:ch211-185a18.2 (si:ch211-185a18.2): (process quality) si:ch211-185a18.2<i264/+>; si:ch211-185a18.2<i265>; si:ch211-185a18.2<i262/+>; y1Tg ZDB-PUB-111114-3; (process quality) si:ch211-185a18.2<i264/+>; si:ch211-185a18.2<i265>; si:ch211-185a18.2<i262/+> ZDB-PUB-111114-3
- ep300a (EP300 lysine acetyltransferase a): (disrupted) s843Tg + MO5-ep300a ZDB-PUB-210807-3
- sestd1 (SEC14 and spectrin domains 1): (disrupted) sestd1<s828/s828>; s843Tg ZDB-PUB-070614-17
- dlc (deltaC): (disrupted) dlc<y70/y70>; y1Tg ZDB-PUB-060412-22; (disrupted) dlc<y56/y56>; y1Tg ZDB-PUB-060412-22; (disrupted) y1Tg + MO5-dlc ZDB-PUB-060412-22
- ccm2 (CCM2 scaffold protein): (disrupted) ccm2<s259/s259> (TL) ZDB-PUB-070614-17
- angpt2b (angiopoietin 2b): (disrupted) y1Tg + MO3-angpt2b ZDB-PUB-140710-15
- smad9 (SMAD family member 9): (disrupted) zf531Tg + MO1-smad9 ZDB-PUB-180531-12
- gli2a (GLI family zinc finger 2a): (disrupted) gli2a<s406/s406> (TL) ZDB-PUB-070614-17
- plekhg5a (pleckstrin homology domain containing, family G (with RhoGef domain) member 5a): (disrupted) WT + MO1-plekhg5a ZDB-PUB-080902-29; (disrupted) zf528Tg + MO1-plekhg5a ZDB-PUB-080902-29; (disrupted) y1Tg + MO2-plekhg5a ZDB-PUB-080902-29; 1 more
- tbx6 (T-box transcription factor 6): (disrupted) tbx6<y66/y66>; y1Tg ZDB-PUB-060412-22
- tnnt2a (troponin T type 2a (cardiac)): (decreased process quality) s843Tg + MO1-tnnt2a ZDB-PUB-140706-14
- vegfaa (vascular endothelial growth factor Aa): (disrupted) WT + MO3-vegfaa ZDB-PUB-091023-30
- int: (disrupted) int<s413/s413>; s843Tg ZDB-PUB-070614-17
- mts: (disrupted) mts<s233/s233>; s843Tg ZDB-PUB-070614-17
- cald1b (caldesmon 1b): (disrupted) WT + MO1-cald1b ZDB-PUB-081105-18
- unc45a (unc-45 myosin chaperone A): (disrupted) unc45a<tr12/tr12>; la116Tg; sd2Tg ZDB-PUB-080512-6; (delayed) unc45a<tr12/tr12>; la116Tg; sd2Tg ZDB-PUB-080512-6; (delayed) WT + MO1-unc45a ZDB-PUB-080512-6; 1 more
- ntn4 (netrin 4): (disrupted) y1Tg + MO2-ntn4 ZDB-PUB-120105-64; (disrupted) y1Tg + MO1-ntn4 ZDB-PUB-120105-64
- plaub (plasminogen activator, urokinase b): (disrupted) s843Tg + MO1-plaub ZDB-PUB-210807-3
- foxc1b (forkhead box C1b): (disrupted) s843Tg; sd2Tg + MO1-foxc1b ZDB-PUB-081218-12
- flt1 (fms related receptor tyrosine kinase 1): (disrupted) y1Tg + MO3-flt1 ZDB-PUB-110518-42
- dll4 (delta like canonical Notch ligand 4): (disrupted) dll4<j16e1/j16e1>; y1Tg ZDB-PUB-070210-29
- unc5b (unc-5 netrin receptor B): (disrupted) y1Tg + MO2-unc5b ZDB-PUB-100518-16
- psn: (disrupted) psn<s634/s634>; s843Tg ZDB-PUB-070614-17
- efnb2a (ephrin B2a): (disrupted) WT + MO1-efnb2a ZDB-PUB-091023-30
- hey2 (hes related family bHLH transcription factor with YRPW motif 2): (disrupted) WT + MO1-hey2 ZDB-PUB-091023-30
- amot (angiomotin): (disrupted) zf528Tg + MO2-amot ZDB-PUB-080902-29
- hspa12b (heat shock protein family A (Hsp70) member 12B): (process quality) y1Tg + MO1-hspa12b ZDB-PUB-060921-13; (process quality) WT + MO1-hspa12b ZDB-PUB-060921-13; (process quality) WT + MO2-hspa12b ZDB-PUB-060921-13
- qad: (disrupted) qad<s840/s840>; s843Tg ZDB-PUB-070614-17
- plcg1 (phospholipase C, gamma 1): (disrupted) WT + MO3-plcg1 ZDB-PUB-091023-30
- ubiad1 (UbiA prenyltransferase domain containing 1): (disrupted) ubiad1<s847/s847>; s843Tg ZDB-PUB-070614-17
- dzip1 (DAZ interacting zinc finger protein 1): (process quality) dzip1<fo10a/fo10a> ZDB-PUB-100223-30
- meis1b (Meis homeobox 1 b): (disrupted) WT + MO2-meis1b ZDB-PUB-080801-2
- etsrp (ETS1-related protein): (disrupted) WT + MO2-etsrp ZDB-PUB-071125-30
- tek (TEK tyrosine kinase, endothelial): (disrupted) y1Tg + MO1-tek ZDB-PUB-140710-15

Further genes annotated to more specific terms (182):
kdrl, wdr43, rtn4a, igf2a, ptprja, smo, mir125a-1, oxtra, ecscr, dre-mir-731, rapgef1a, rspo1, mib1, prokr1a, mb, fbxw7, hif1an, hspg2, brcc3, adnp2a, trpc1, apoba, cd93, nus1, sdf4,
oxt, wnk1b, sox32, igfbp7, nostrin, dab2, nrarpb, lmln, sars1, wnt2bb, cxxc5a, tnfrsf21, enpp2, ryk, mir2188, apela, metap2b, amotl2a, rasip1, bmpr2a, prkd1, vap, ccm2l, mir30e-2, itga2b,
tbxta, flt4, rnf213a, ackr3b, tnfrsf19, tm4sf1, dre-mir-30c, sulf1, rcan1a, plxnb2a.1, amotl2b, e2f7, kras, syk, bmper, cds2, ap1g2, ptprjb.1, cavin2a, s1pr1, clec14a, sema3ab, cdh5, nrarpa, elmo1,
ano6, tbx20, piezo1, plxna1b, ntn1a, eif3i, msna, uqcrb, gna13b, mtmr8, itgb1a, tars1, vegfab, nrp1a, arfgef2, ptprbl, sec14l8, nova2, aplnra, slc39a5, cxcl12b, slc2a1b, rbm24a, ism1, nr2f1b,
calcrla, chd7, adgrg6, arhgef7b, vegfc, birc5a, tspan5b, wnt5b, egfl6, drosha, isl2a, jam2a, mcamb, col4a1, bmpr2b, plxnd1, ap1g1, cxcr4a, nme2b.1, pdcl3, igf2b, dre-mir-462, mir30a, fmnl3, hsd17b4,
myo6a, tbx16, lmo2, snord118a, myh9a, hapln1b, tspan18b, hoxd4a, iqsec1b, phkg1a, ftr82, tnfrsf1b, wars2, nrxn1a, rps29, iqsec1a, slc2a1a, ube3d, dre-mir-30b, twsg1b, noto, mir17a-1, adcyap1r1a, npas4l, mir30d,
etv5a, appb, e2f8, fermt2, gata2a, sema3d, tp53, rab13, vhl, prok2, wnk1a, pappa2, syf2, foxf1, utp15, aplnrb, kdr, pld1a, tinagl1, cpn, gtpbp1l, cds1, itgb1b, gas6, zap70,
pnn, pald1b, plk2b, plekhg5b, mttp, sema3e, f11r.1

Phenotype: blood vessel morphogenesis
The process in which the anatomical structures of blood vessels are generated and organized. The blood vessel is the vasculature carrying blood.
Identifier: GO:0048514
Parent terms: is a tube morphogenesis; part of blood vessel development
Child terms with annotated genes: angiogenesis (163); vasculogenesis (24); selective angioblast sprouting (2); angioblast cell migration (16); artery morphogenesis (12); venous blood vessel morphogenesis (7); coronary vasculature morphogenesis (1); retinal blood vessel morphogenesis (2); glomerulus vasculature morphogenesis (1); blood vessel lumenization (10)
